# KLF2 (KLF transcription factor 2)

Organism: Homo sapiens
Source: ChEA3, GTEx co-expression library
Content: the 300 genes whose expression follows the factor's most closely across GTEx samples

Co-expressed genes (300):
RASSF1, CSRNP1, FLT3LG, DUSP1, SERTAD3, DDAH2, CALHM2, STING1, TAMALIN, ICAM2, ERF, RRN3P2, ARV1, GNAI2, MAP3K3, SLC15A3, FXYD5, ERICH1, KLF6, REM1, PLSCR3, DENND3, CD34, KLF7, MEOX2,
PEAR1, CEBPB, RELA, JUNB, NEDD9, DENND6A, RARA, SOX17, ARAP3, ANXA2R, ADCY4, GIMAP1, APOL3, ARID5A, GIMAP5, MAP3K8, PXN-AS1, CLEC14A, JUND, RHOA, PXN, GIMAP4, TMEM35B, SLC66A3, IL3RA,
CD93, PLAC9, CRTC2, ZNF394, SYNE3, LINC00989, PLK3, MMRN2, SH2D3C, IFITM1, JUN, PML, RAMP2, HLX, CARINH, PLXND1, HSPA12B, TMEM273, LHFPL6, EMP3, GNG11, PLEKHG2, CHST12, MYCT1, ECSCR,
CLCN3, SELP, ATMIN, FGD5, SNORD10, CMTM3, NKAPD1, TCF7L1, MSN, RNF122, KLHDC10, PODN, MYADM, SIPA1, AVPR2, CFD, ADAMTS10, GRK5, EBF3, TSN, TGFB1, AGPAT3, AGGF1, LRRC8C, FLI1,
PPP1R15A, EBF2, H2AC20, BTRC, OLA1, EML3, CTDSP1, RNF125, WIPF1, NMUR1, MAP3K11, PDGFRL, SNORA70, HINT1, NR2F2, EIF5, FBXO45, PTPN12, TNFRSF1B, LCP2, CARD19, PRKD2, CARNMT1, TSC22D3, KANK3,
HDAC7, PICALM, ELF4, VENTX, DCLRE1A, NR2F2-AS1, YWHAE, EBF1, FCGRT, TSPAN4, CACNA2D4, TRUB2, SLFN11, OLFML1, PER1, ZC3H8, GBP2, ZYX, UBE2K, RHOB, RANBP6, SLC27A3, GJA4, PRKCH, NLRP3,
SOX18, ZEB2-AS1, CLEC10A, MED30, PCIF1, BMX, TIE1, MED15, NF2, POU5F1P3, H1-10, CMAS, CLEC1A, NARS1, MLST8, TNXB, EMILIN2, SIGLEC17P, CREBRF, PPP1R18, KAT6A, NRM, GSN, IER2, RPL7L1,
LYST, ZFP36, FBXW4P1, CLEC3B, RBMS1, SDCBP, TSPAN32, MICA, EXD2, CNOT6L, PDPK1, CCRL2, LIG4, EEF1E1, PTGDR, FGFBP2, SP2, CAVIN1, NFKBID, ARHGAP15, LRRC70, TNFRSF4, OSM, NFIL3, SEMA3F-AS1,
C5AR1, LARP1, CDH5, S100A4, HCST, PDIK1L, TMEM109, MRPL50, ABCA10, MCUB, RAB44, PSPH, MTX2, PLAUR, MANEAL, OSBPL5, RBMS3, MRFAP1L1, HLA-B, STARD8, PYHIN1, ACOT9, NUMB, ESAM, HLA-DMA,
WRNIP1, HLA-DQB1-AS1, KCTD12, CD99P1, MTCH2, AASDHPPT, FAM117A, DOK2, CLTC, HLA-E, PEX11B, TMEM177, TNFSF12, STX4, EGFL7, UTRN, KIF21A, TSPAN14, LSP1, EARS2, CEBPD, GTPBP1, ABCA9, ADGRE5, DIPK2B,
PELI2, HARS1, MKKS, ACKR3, LANCL2, ZNF792, NINJ1, HUS1B, TAGAP, ITPRIP, HIC1, ARAP1-AS2, TRIM38, GIMAP7, RIN3, SRP9, FMNL1, SP100, GAB3, EIF4E, ARHGEF15, RILPL2, ING1, BCORL1, PPME1,
CRIP1, CD40LG, NR4A1, GPR146, NTAN1, CSGALNACT2, INE1, NHSL2, HLA-DRB6, RAB3IL1, NACC1, TRPV2, SPATA2, ERG, CCDC85C, RNF166, TPD52, SOX13, OCIAD1, OTUD6B-AS1, RASA3, PTGER4, LMBRD2, MSANTD4, TLDC2
